positive regulation of the force of heart contraction
Homo sapiens, miEAA, miRPathDB GO Biological process mature

microRNAs (1):
- hsa-miR-185-5p
